# Rheaume et al.Nat Commun.16, Retina

Organism: Mus musculus
Source: CellMarker 2.0
Tissue: Retina
Condition: normal

Marker genes (13):
- Adamts2 (ADAM metallopeptidase with thrombospondin type 1 motif 2): single-cell sequencing (PMID 30018341)
- Arhgap27os2 (Rho GTPase activating protein 27, opposite strand 2): single-cell sequencing (PMID 30018341)
- Col23a1 (collagen, type XXIII, alpha 1): single-cell sequencing (PMID 30018341)
- Creb3l2 (cAMP responsive element binding protein 3-like 2): single-cell sequencing (PMID 30018341)
- Lrrc32 (leucine rich repeat containing 32): single-cell sequencing (PMID 30018341)
- Muc15 (mucin 15): single-cell sequencing (PMID 30018341)
- Pamr1 (peptidase domain containing associated with muscle regeneration 1): single-cell sequencing (PMID 30018341)
- Prkcg (protein kinase C, gamma): single-cell sequencing (PMID 30018341)
- Rbm20 (RNA binding motif protein 20): single-cell sequencing (PMID 30018341)
- Rgcc (regulator of cell cycle): single-cell sequencing (PMID 30018341)
- Rgs16 (regulator of G-protein signaling 16): single-cell sequencing (PMID 30018341)
- Unc5b (unc-5 netrin receptor B): single-cell sequencing (PMID 30018341)
- Wfdc1 (WAP four-disulfide core domain 1): single-cell sequencing (PMID 30018341)

Cell Ontology: CL:0000740
Papers: Single cell transcriptome profiling of retinal ganglion cells identifies cellular subtypes. Nature communications 2018 (PMID 30018341)
